respiratory burst involved in inflammatory response
Mus musculus, Gene Ontology annotations

A phase of elevated metabolic activity, during which oxygen consumption increases following a stimulus as part of an inflammatory response; this leads to the production, by an NADH dependent system, of hydrogen peroxide (H2O2), superoxide anions and hydroxyl radicals, resulting in an increase in their intracellular or extracellular levels.

Identifier: GO:0002536
Parent terms: is a production of molecular mediator involved in inflammatory response; is a respiratory burst involved in defense response
Aspect: biological process
Evidence codes: IMP mutant phenotype

Genes annotated directly (2):
- Lipa (lipase A, lysosomal acid type): acts upstream of or within, IMP PMID:25807535; IMP PMID:33357458
- Prdx2 (peroxiredoxin 2): acts upstream of or within, IMP PMID:17325201
